Gene list: layer I of piriform cortex
Species: Homo sapiens
Database: Harmonizome dataset Allen Brain Atlas Prenatal Human Brain Tissue Gene Expression Profiles
Set type: tissue
Association: gene-tissue associations by differential expression of gene across tissues
Measurement: gene expression by microarray

High expression (590):
CDHR1, FECH, B3GAT1-DT, HBQ1, CARTPT, EMC3, CA7, CYP2J2, CFHR5, MOCS1, ZBTB20-AS1, SLC25A39, CUX1, RGMA, DMC1, IVL, AHCYL2, IL23A, RHCE, XIRP1, EFNB3, LINC02913, EBF2, FLT1, GPR137B,
GNGT2, BPGM, DCAF12, FAM107A, GLUL, BLVRB, ZBTB4, HBZ, HBE1, KRTAP5-5, SLC15A2, TACSTD2, MYH3, MPP1, CYP2D7, LRIG1, BDKRB1, SBF1P1, GYPB, PGC, SELENBP1, CARD10, CRB3, RAB25, ADA,
FBXO7, PPP1R3G, NFE2, IL1B, LCE1B, SLC25A37, ACY3, GNRH1, EFHD2, ACO2, PLEK2, ALAS2, CLDN10, TENT5C, SNORC, PTGS1, TNFRSF17, FEZF1, ADIPOR1, MAP2K3, RHBDL3, SLC9A9, RIPOR3, CHMP4B, ERBB3,
ANKRD65, QRFP, MIB2, AGPAT3, EIF4H, SYT10, SLC7A1, LOC728470, HLA-DQA2, TNNC2, CHST7, KRT1, RIPK2, NCAN, EIF1, FAM153A, FGFBP2, TRIM38, CYSLTR2, NDST4, HBA1, ACSL6, PTGFRN, SNX3, GPR26,
SERPINA4, MT1M, HBM, RAB20, IZUMO1, VWA5A, SLC43A2, LIX1, MAN1A1, LOC441455, ZER1, RAB31, STYXL2, NACC2, PON2, NXPH4, C3, DEGS2, TSPAN32, PACSIN1, SI, RGS10, PAPLN, CBY3, FCGR3A,
LHPP, HBG1, PTGR1, EPB42, ABCB1, BPIFB2, NPL, NPNT, PBLD, WDFY2, ACSBG1, GYPA, ID3, KCNIP3, ADGRB1, CD53, PABPC1, WIPI1, IGSF11, PDZK1IP1, GPM6B, FAM167A, RAMP3, DEPP1, CPNE6,
SPNS3, NMB, FCGR1BP, BTBD3, PITPNC1, AHSP, SCIN, HUS1B, IKZF1, MSX2, ADAM22, ATP1B2, EEIG1, SUCNR1, LAT2, RPE65, FRMD7, NEURL1, SEPTIN7, TIMM50, PLXND1, RHBDF2, NCF1, APOOL, TLR7,
KIF1B, SIRPA, RNASE6, TRIM10, CASTOR1, C1orf21, PLEKHG7, KCNK12, IGF1, LAPTM5, CPN1, CCK, C1orf116, PRR32, HBBP1, LINC00997, PTPRA, SLC2A1, AIF1L, CXCL14, STING1, ACER3, LRRC25, TMEM187, HBA2,
ADD3, BBS1, S100G, VAMP1, IL21R, RASAL3, TBC1D3F, MLC1, COLGALT2, CCL19, KAT2B, CTSA, ATP6V0E2-AS1, CLEC2A, SLC1A3, ACOT2, GSX2, PHLPP1, SLC39A12, PAGE2, CCDC169, VSIG4, DMTN, B3GLCT, HBB,
VAV1, ACTA1, LYL1, ATP1B1, RBP7, EYA4, GBP5, RAC2, RASSF10, MFAP3L, TREM1, FST, BSG, ITPR2, DBX2, CD180, HBD, SPTB, TLCD5, H1-6, THSD1, ALDH2, VTI1B, SPHKAP, SEMA5A,
FHL5, TIPE2, ACSL5, DBH, PYCARD, SNTB1, RENBP, SPTBN1, LGALS9, DNAH2, CASP4, PPP2R5A, PRDM12, USP2, PAGE5, APBB1IP, SPTA1, IDS, PIEZO1, P2RX7, HCLS1, DDN, LOC401021, TEK, GINM1,
IGSF6, C1orf162, MT1L, FPR1, PLEC, HEPACAM, BAIAP2L2, C1QB, FLVCR2, RBM38, CADM2, HOPX, GDA, LYPD8, KRT27, ATP9B, NXPE1, SLC35F1, SLC4A4, GJB6, STRADB, STX1A, DTNA, CHCHD7, NEURL1B,
AP3D1, BNIP3L, HSD17B12, CCNE1, KNG1, TNC, P2RY12, SEMA6A, ATOH8, PNMA6A, ICAM2, ST6GALNAC1, ABCC13, TMC8, CRX, ABCC3, SYTL1, HEMGN, ARAP2, FAM153B, RHOJ, PTPN6, SH2B3, SAMD3, PLEKHM1,
TECPR2, PAXIP1-AS2, SPATA31F3, SNX31, PPFIA4, FYB1, MYL4, F3, CCR1, FGF1, ICAM5, ARHGAP31, TRIM58, ID1, IFI30, PMAIP1, BCAN, GNG4, TGM2, ZC3HAV1, CRACDL, FBXL19-AS1, HCK, RNASET2, HAPLN2,
ITGA6, FASN, SPARCL1, SOWAHD, MIMS2, GC, TTLL11, ARHGDIB, SLC6A13, LSMEM2, RRBP1, DPPA2, XK, TMEM86B, ACSS1, P2RX4, ALOX5AP, VAT1L, MTARC2, CASP5, PPP1R1C, DIO2, IFIT3, ARHGEF26, AKAIN1,
NTNG2, CMTM2, MT2A, PPARGC1B, CST3, ABCD2, NAPSB, MNDA, MT1G, AIF1, CD74, LRPAP1, NLRC4, CAMK2B, CLEC3B, CD300A, ADORA3, PGCKA1, CNN1, PABPC3, TSC22D4, BTBD17, EYA2, NTN1, C1QTNF2,
S100A3, LOC100129935, CAMK2N1, FERMT3, MMP23A, NT5E, LAP3, KCNE5, TMT1A, LOC100129291, CST5, ATP1A2, MROH7, PAGE2B, ADIPOR2, CILK1, ITPRIPL2, RUBCNL, TOM1L2, NCF2, LOC441601, PTAFR, VSTM5, DOCK1, ZSWIM1,
SCP2D1, CHRD, PARVG, ADORA2B, CPA6, CXorf65, EPCIP, LOC439933, SEMA6D, CD33, COL24A1, OPCML, FZD5, TNFRSF11B, ABCC12, MMP1, ABCA4, GDF15, TESC, SLC38A3, TARP, GPBAR1, WIZ, CLEC4G, TMC5,
TACC1, ASPNAT, SAMSN1, PRSS3, TMEM54, MT1H, MADCAM1, CTSB, CMTM8, ZFP36L2, BCL6B, PTGDR2, LRRC17, RIPPLY3, BIRC3, SLC25A48, SYCE3, UBXN6, SLC9A8, CLDN16, LILRB4, ACTA2, WDFY4, PRDX6, MBTPS2,
FOXO1, HTR2A, SH3KBP1, SIPA1L1, SLC7A8, GAST, IFT22, ZNF275, CFAP74, ITGB2, WIPF1, COL4A2, MED29, CRIPTO, ALDH9A1, PRSS2, CSF1R, IGFBP1, HRH1, PRSS3P2, RNASE2, ZCCHC24, ACKR3, SPRY1, LAMC2,
MMD2, CLC, TP53TG1, LOC145837, LIPC, TFEC, SRD5A1, ICAM1, EIF1P3, HIPK3, RFTN1, ELF4, LRRC47, ATP5F1D, SPACDR, SNAP23, GP1BB, EIF3CL, SYK, MT1X, DNER, PRX, SSU72L6, BMP8A, ISCU,
CHMP2A, SQOR, PKD2L2, LINC00319, HMOX1, LOC100130938, ZNRF3, TPPP, MT3, ARHGAP25, PRSS1, APOL3, CAMK2A, RMDN3, TTC7B, TRPS1, MX1, LCP1, GATD1, KCNF1, GHRHR, TPCN1, LMO2, SPEG, CLN8,
DNHD1, TEKT4P2, BIN2, ARHGAP8, RNASE2CP, DPP8, TYROBP, ITM2A, CD9, AMZ1, NCOA4, GCKR, CPED1, LEKR1, KCNJ5-AS1, DNAJB12, ATP13A4, TCEA3, SP5, IFITM1, HDAC5, TMEM229A, C11orf40, LHX8, RIPK4,
ABCA13, ENKUR, SLCO2A1, SMG1P7, GPI, ZFAT, DUSP8, CDH12, ARHGEF18, KLRB1, TMEM184A, FAM120A, SMOX, IL18, MTND4P12

Low expression (969):
LOC100288908, GDF3, SLC16A13, FAT2, PCDHGB5, RINT1, OR51I2, ATG4A, OR13A1, OR4A47, ZNF320, ZNF416, TPD52L2, DRC5, DNM1P35, H3Y1, LMTK2, LUZP4, ARIH2OS, DYNLT1, ADAT2, TMEM181, OR2L2, LBP, FLJ32742,
KRT38, OVCH2, PRM3, PYGO2, MRPS33, PRKACA, RGMB, VESTAR, CYP26C1, ZNF781, SFXN4, ZNF709, ZBTB1, PTRH2, HDX, MAPK7, IMPG2, LCA5, SLC18A1, OLFML1, ZNF17, ZNF879, ELMOD3, PTCRA, PILRA,
IFNA16, ARL4C, UBL4B, OR8D2, KCNK4, LOC100133131, SLC35G4, CPA4, LINC00115, LAX1, APOC4, ZSWIM3, TSLIG2, DDX1, MUC17, STATH, KRTAP13-4, HBG2, MRPL42P5, SOCS5, RPL23AP64, IAPP, SLAMF9, HOOK3, GDF5,
TIGD5, SMCO3, ESR1, CTSG, LIPT1, ZNF175, PDILT, ZNF263, MFAP3, DPH7, HHIPL1, XPNPEP2, IFNA4, KRTAP19-5, PCDHGA5, PPP1R15A, RMND1, MRPL36, OR51G2, CFAP43, INIP, SNORA70, SYT8, NAA15, SPATA3,
FUT5, SMARCAD1, ZNF502, ZNF584, KRT15, MTBP, CLRN3, EPC2, ERCC6L2-AS1, USP24, HMGXB3, ZNF546, SCRT1, CATSPERD, SPATA19, HTR3B, LINC01587, ZNF251, ZDHHC17, ZNF383, ALG10, RCE1, ZNF658, ZNF382, FLJ21408,
CEP44, TM4SF4, TMSB4XP8, MAN1B1, CST7, CLEC4E, PARL, PPFIA1, AREL1, TSPY1, LOC727983, TBC1D19, KTI12, ZNF280C, RARS1, CDX1, CHRNA10, ABCA10, SRSF1, SALL4, TBPL1, RAD54B, PKDCC, GIPC3, CFAP141,
MIR4453HG, LINC00847, AIRE, USPL1, OR6Q1, OR2AG1, TNNC1, OPN4, C1QTNF7, DEFB130A, ZNF322P1, CCL13, AGGF1, H1-8, AURKC, MTHFD2, PEX1, PCGF1, OR4X2, TMIGD2, ZNF354A, ZNF322, LOC100132977, COG6, CHPF,
MYSM1, TSPO2, LYRM1, PSMB9, PRR15L, CBLL2, PNLIPRP2, CR1, AGR2, TYW1, ZNF704, BCL2L13, DEFB119, NTMT2, NAA40, OR7E5P, PROX2, SUPV3L1, MED7, ADGRE3, MFN1, HLTF, KIAA0753, NAP1L4, UGT2B17,
IGHG2, RNF182, UBR1, CSNK1A1, INTS8, NR5A1, RAP2B, ZNF677, OR52N2, SLC24A5, AP4M1, KLC2, DNAJC14, PRDM4, MED30, ATAD3B, CYP4B1, DELEC1, DCUN1D5, C5orf52, FLAD1, SCGB1D2, AGAP4, MIA2, CYP3A7,
CFAP69, PRB1, PILRB, ZNF75D, ZNF571, KRTAP20-1, UBA6, GHSR, VCAN, C7orf57, C9orf163, ZNF627, KCNJ15, TARBP1, ZNF10, ZNF7, SFT2D3, ZNF491, CKAP4, KLHL29, LOC389831, GOLGA6L9, TNF, LOC100131943, LIPH,
KIRREL1, NAA30, XPO1, CDC27, OR8K5, MAGEA5P, MTO1, ZNF620, KRT8P45, IDO1, SENP7, ZC3H14, MBOAT4, TPRX1, UGDH, TGM3, TPTE2P3, MAPT-AS1, ZNF16, REG1B, DDX55, PRSS54, OR8U9, SP4, ZNF3,
KRT13, TMEM151A, DEPDC4, STAB2, PUM3, SLC30A2, POLR2K, AFMID, BRS3, LOC100134173, OR8G2P, CASC15, C11orf16, PIBF1, CCL27, CCR3, ZNF793, GLB1L3, IPO13, ONECUT3, PICSAR, OR2L3, MLST8, KCTD19, FAAP24,
HNRNPL, PHC1, JRKL, SF3A3, DPP4, SH2D6, MRPS10, DCP1A, THOC1, SNORD22, ZNF334, C1orf174, ZNF28, PGGHG, KIR3DL3, ZNF440, AAR2, ZC3HC1, UMODL1, BATF2, TMEM150A, ADRA1A, MRGBP, ZNF611, TYR,
FSAF1, RPP21, DYRK1A, ARL14, LRCH2, ABHD12B, NUDCD1, CLVS2, RAB5B, YIPF2, EMG1, UNC45A, OR52B4, CDH26, SERPINB10, OR7C2, CD300E, TMEM95, LOC440570, B4GALT7, FREM1, RAB17, SUPT7L, CATIP, MS4A3,
TIGD3, TTC4, THUMPD2, ADAMTSL4-AS1, SPRR2C, ADNP2, CACNB4, RBM45, TJP3, LOC340085, PRAC1, HRH4, SPATA9, CACNG4, SEC16B, CRACR2A, MED1, TGM1, SNX16, CATSPERE, WNK4, TARM1, RBM27, FBXW11, RGPD1,
MAGI2, SLC6A18, GZMB, SCNN1D, IBA57, TRIM55, SENP3, TNFRSF10C, LINC02880, ADAMTS17, NMS, RBL1, CCNQP1, APOA4, ZNF83, DNTTIP2, AP1G1, CRYBA4, OR2AE1, PYY, ZUP1, AQP8, ZNF616, TUBGCP4, WTAP,
ZNF529, NXT1, ITLN2, S100PBP, CRYGN, MS4A1, GPBP1, PDE3A, NT5C2, CFP, RGS21, ARSH, ZNF273, TBC1D28, TRAPPC2B, ATP7B, ZNF324, ZNF550, ZNF624, TRPA1, C3orf85, SOFU1, DMTF1, MED31, KLK12,
PCGF2, LOC100288367, ZNF442, ZNF674, ZSCAN5B, LOC731157, SIX6, AGAP11, IL18R1, UGT2B10, PPY, TUBB2B, MRPL32, ZNF596, LINC00588, TRIM31, KCTD7, CREBZF, ZNF354C, ZNF589, IP6K3, EIF2AK3, ODF4, COPA, AXDND1,
TBCCD1, CEP120, TRAPPC2, RNF148, LOC441228, DNAJB7, RNF167, DND1, KRTAP4-5, LOC283588, DNAAF2, RPL24, LOC100131785, GAL3ST2, VWA3A, CDH16, NUTM2E, DCUN1D3, LY6D, EIF4E, TBP, OVOL3, KATNBL1, CAPN10, RNF146,
MPZL2, DSC1, C1QL3, COXFA4L3, SLC18A2, PVRIG, ARSJ, SLC6A4, TIMM10, NPSR1, LOC100129434, ADAMTS14, ZNF486, CUL4A, DHH, UBR2, FARP2, MEPE, PLEKHN1, ZNF566, HIF1AN, MCCC2, ARHGAP27P1, DMBT1, SPEM2,
ADPRS, CENPT, OR6N2, PROK1, ZKSCAN7, ARMCX2, TAS2R60, TNKS, TBCEL, ZNF821, C1GALT1C1, RBX1, SIAH1, OR7A17, TTC24, KLHDC10, CASP16P, KLRD1, LRRC9, STGC3, OR8B2, UAP1, SPRY3, NECTIN3, RPLP0,
PPP4R3B, GMCL2, RIF1, EEF1A1, EED, MAMDC4, PI3, OR6C65, ECD, TRIM13, CD1E, SSH1, DFFB, TMEM179, HOXA6, ZKSCAN8, ERCC8, FGF5, NSMAF, GOLGA2P3Y, GLP2R, PTPDC1, MTREX, ZNF20, UTP14C,
ZNF799, VAX2, SEC31A, NLE1, NELFA, SLC29A2, FSCB, CACNA1S, PLA2G4F, SEMA4B, OLAH, ZNF772, C20orf203, KLK6, WNT9A, CSH2, SLC22A7, ZNF510, WAC-AS1, AP1AR, DYNLT2, GNPNAT1, MED26, AMOTL2, RNF207,
KRT8P41, HSD17B1, MCPH1, KLHL15, ANKRD13B, SLC22A20P, PAX1, UHMK1, RNF5, KLK8, SEBOX, MTMR6, ATP11B, THAP7, MORC1, KRT78, PRM2, SPATA31D3, ZXDB, BNC1, FREY1, RNF222, ZNF304, SLC35G1, DDX11L2,
TAF1A, LOC728739, ZNF248, GTF2B, APH1A, KIFC2, GTF2H2B, CCR7, ZNF300, PIK3R6, HDHD5-AS1, THAP2, MIAT, XCL1, ZFP69B, CHRNA2, MAGEA12, CCDC146, SEC22C, CLDN9, SPEF2, POLR3D, NUDT13, XKR5, RPL13AP17,
ENTPD7, KRT32, KCNRG, IL36R, IL1R2, CYP2C18, WASH7P, ZDHHC13, ZNF35, WFDC13, KRTAP4-11, CIRBP, POLR1B, LOC100127886, ZNF471, SOS1, BIN3-IT1, KLC4, OR51D1, CPSF4L, ZBTB7B, LSR, TIMM23, OR2L8, LOC646999,
ZBTB5, ZIK1, TMEM72, HYLS1, KCNQ4, BAHCC1, ADRB1, INTS6L, SRY, OR3A3, SASS6, ARRDC3, TLX1NB, ERAP1, GAPDHS, ZBTB6, CDK9, PLBD2, DZIP1L, KDM5D, SFTPA1, ZNF500, VPS54, ZNF137P, C6orf15,
EXOC6, ZNF441, LOC220077, CRHR2, SLC5A5, DUOXA2, LOC100130700, ZNF177, GAN, TRIML2, CXCR5, ATP12A, FANCF, NIP7, HFM1, CNOT12, LINC03122, MAP3K11, TBC1D23, DMXL1, NCOA5, CYBC1, ZNF433, OR10G4, IL36G,
PNPLA2, ALG10B, ATG12, ENDOG, RPL27, ZNF544, CTDP1, SLC22A14, USF3, IYD, ZNF514, ZNF384, TRGV5, HELQ, ACTRT1, OR2A12, RAF1, IL22RA2, PRSS53, ZNF136, CTAGE9, CIAO2B, WDR77, RRH, SLF1,
AKR1C4, FAM226A, LTV1, OGFOD1, DND1P2, ZNF443, OFD1, FANCE, CDR2L, AK9, CSRP3, TREH, GUSBP1, S100A14, SLC13A2, ST20, LOC643085, CCR6, SLC36A4, MYCNOS, TUBA1B, POPDC2, ZNF398, CD46, EFNA2,
TRIM27, KRT4, PFDN1, CEP95, LOC400684, ZNF280A, SENP6, KRTAP20-3, SNX30, GPR161, HSD11B1, GPRC5D, GSC, CLCN6, LOC727820, SH2B1, ATP4A, ZNF419, H4C13, ACBD3, NEUROG3, EIF3B, LTA, OR52B6, RNF187,
LOC642131, ZNF222, TXK, KRTAP12-3, OR1S2, ZNF45, SPECC1L, RPL3L, DEFB1, POM121L1P, OSGIN1, CILP2, KHDC1L, LOC100131315, S1PR3, SNRPD2, MC1R, ATP8B2, SETMAR, RPAIN, LINC00294, PPP1R18, TNNT3, HPDL, LOC441728,
CSH1, PTP4A1, TTC21B, NET1, ZNF391, PTF1A, PRPF4, PCIF1, SPOCD1, ARL17A, ESR2, ZBED5, PRDM13, LINC02912, ZNF883, DCLRE1C, TAF11, AADACL3, DEFB129, COQ9, MRPL46, MIR124-1HG, TAS2R30, AP1S1, RBP2,
LINC00029, LMX1A, IFT56, FKTN, P2RY2, GEMIN6, RNF168, LOC100132249, SOST, CYP4Z2P, OR10V1, OR10A4, DKFZP434F142, SPAG17, MOCS3, PLEKHA3, RTN4RL2, RNF122, PCBP4, ZNF77, AANAT, IFIT5, DIAPH1, WDR53, SOCS3,
UGT2A3, POTEE, PARP16, PALM3, CD3D, ZKSCAN5, ZNF134, PSMA2, RLIMP3, HERPUD2, HOXC12, TDRD6, MYL11, DOC2GP, FGF22, LANCL1, ZNF823, ZSCAN26, FAM25C, NBPF1, LINC02908, PRICKLE3, LCE2D, CCNJ, SLC35G5,
GMPPB, MIER1, ASCL4, SUZ12, PLGLB2, CNKSR1, PPP1R35, CLK1, FLJ42627, ASGR1, C6orf58, IRAK1BP1, MRPS27, OR52N4, PPDPFL, TTLL3, DUSP11, ANAPC10, DNAJC17, IQCF6, GJA5, MRPL42, EAPP, LSM7, ADIPOQ,
MSL2, ZSCAN9, PSMC2, GABRR3, UGT3A2, PGBD1, LOC90834, CTAGE6, COXFA4L2, GOLGA5, LDHAL6A, FAM3D, DCST2, NHSL3, ZNF702P, NFATC4, SMIM1, MMP7, CLK4, CPLANE1, TMPRSS7, C1orf226, LOC100128816, MRPL22, CERS6,
SNRNP40, DIXDC1, ZPLD1, BTN2A3P, GGA2, ARFGEF2, HCG9, EBI3, CDKAL1, C5orf22, PSMD13, TOR2A, PLP2, CCN5, HTATSF1, CNTROB, TMSB15B, UBA3, JOSD2, ZNF138, OPRM1, SWT1, OR5F1, METAP1, PTK7,
LRRC37A4P, MRPL44, SLC45A2, CABP4, NTRK1, TAFAZZIN, ADPRM, KRTAP19-1, CLEC10A, RNF34, NYX, MARF1, SACK1E, CNNM1, ZNF569, POLK, SLC35B4, LRRC46, DEDD
